Organism: Homo sapiens
Source: GenCC gene-disease validity submissions

Genes (1):
- ARSG (arylsulfatase G): limited (autosomal recessive, Ambry Genetics); moderate (autosomal recessive, Genomics England PanelApp); strong (autosomal recessive, Labcorp Genetics (formerly Invitae)) PMID:26975023 PMID:29300381; limited (autosomal recessive, G2P) PMID:29300381; 1 more

Disease: Usher syndrome, type 4
Identifier: MONDO:0029141
